Disease: bronchiectasis 3
Species: Drosophila melanogaster
Database: Alliance of Genome Resources disease annotations
Description: A bronchiectasis that has material basis in mutation in the gene encoding the gamma subunit of the epithelial sodium channel.
Identifier: DOID:0080528
Synonyms: BESC3; bronchiectasis with or without elevated sweat chloride 3
Parent terms: is a autosomal dominant disease; is a bronchiectasis
Evidence codes: IEA electronic annotation

Associated genes (1):
- ppk22 (pickpocket 22): implicated via orthology, IEA based on SCNN1G (Hsa)
